Organism: Homo sapiens
Source: DSigDB
Evidence: Therapeutic Target Database

Inhibitor (13):
CCNE1, ERBB2, CDK1, PRKCA, CDK6, CCNB1, CDK2, CCND1, TEK, CDK4, KDR, PRKCE, PRKCG

Compound: 1H-Pyrrole-2,5-dione, 3,4-bis(4-methoxyphenyl)-
